# CUX2 (cut like homeobox 2)

Organism: Homo sapiens
Source: ChEA3 tissue library, muscle
Content: genes co-expressed with the factor in samples of this tissue

Co-expressed genes (300):
SORBS2 CNOT11 SYT9 GPRIN3 POPDC1 COL9A1 FHOD3 PLXNA4 LRRC10 SLC27A6 LGR4 SLC5A1 LRRC49 SPHKAP MYBPC3 CTNND2 SYNPR GPR22 EHD3 GCNT2 POPDC2 KIFAP3 EMP2 TNNI3K RBM20
SPATA19 RAB3IP EDDM3A PLEKHA7 ICA1 OSBP2 PLN LAPTM4B STK39 FGF12 CACNA1C FHL2 CADPS MTUS2 SIPA1L2 SH3GL3 CHMP4C HRK DYNC1LI1 CXADR NAV1 ST6GAL1 PTPN21 HSPB7 MYL4
ZC4H2 NEBL PALM2AKAP2 RPS29P2 MYOCD KIF26B HACD1 RPL5P19 MYL7 DENND5A ASAH1 CPVL KCNK3 RP11-415I12.2 PPP1R14C NAP1L3 EXOC6B CCDC34 ARHGEF9 SNAP91 HEPH OGDHL SAMTOR CELSR1 HRH2
PKP2 GRID1 KCNH2 CRIP2 SLC8A1 OXCT1 S1PR1 LIN9 SYTL5 MYZAP PCDHA12 MMP15 EIF4HP2 PCDHA8 CYFIP2 MEF2A ERBB2 TNNI3 PIK3R3 SEPTIN5 CIB4 CACNA2D2 ABAT MATCAP2 BCAM
DCLK2 MARCHF11 CACNA1B PROS1 RYR2 SLC16A12 TRIM24 TNNT2 DENND5B PAM XPO6P1 PYGB CHN2 SCN5A B4GALNT3 FGF1 GJC1 ABLIM1 MARK1 PRICKLE1 SYNDIG1 BBOX1 PLCXD3 ERC2 WEE1
BMP5 FRMD5 BMP7 TMEM179 RIMS4 NLK XPR1 CACNB2 LEFTY2 KLHDC7A EPHA4 SMIM10L2B TBX20 LMO4 MGAT5 CDH2 CXXC4 CORIN GCNT2P1 HCN4 LRATD2 NPTXR BRINP3 GATA4 DPY19L2P1
TMEM245 MLLT11 FRAS1 KCNA4 CHRM2 STRN RP11-693N9.1 MAP6 RP11-799D4.1 NREP TMEM71 MYRFL UBE2H ADGRL3 MIR1915HG DPY19L2 PPP1R13B GOLIM4 JPH3 MYL9 SLC30A3 CADM4 DNAJC6 KCNJ5 CAMK2D
PRDM11 TANC1 CLGN PLAGL2 PRKCZ PAQR6 PKIG AC024162.2 ISOC1 NPPA MTND1P21 ANKRD6 KCNK13 SLC38A1 RBPMS2 DPYSL4 HMGN2P19 SRCIN1 AQP10 TMEM163 SHROOM2 CCNJL MAN1C1 TPM1 GFY
HMGB1P1 RP11-554D14.2 VAT1L IDH3A TSPYL3 KRABD3 TTC39A SPATC1 PGAP4 IGSF9B KLHDC8B ADD2 ATP11A EMILIN2 RASL11B ROR1 SEC61A2 MAGI1 BIN2P2 FITM2 AKIRIN1 MYLK3 ZMAT4 LDHB GAB1
EDDM3DP CNTN1 TUB TP53INP2 KCNMB4 SYNPO2L TMEM178A OR4F2P RP11-541H12.1 DISC1 PCDH20 MAGEF1 DOK6 C1orf226 LRRC53 PHF24 CIB2 KCNC3 TBX10 MAN1A2P1 HAND2 EZR RP11-341G5.2 GLP1R GRB7
SPSB4 CMTM4 ADGRB2 EHD4 PROX1 ADCY5 DAAM1 FBN2 CMTM5 NRTN IGSF3 FAM133A MDGA2 MAPRE1 KCNJ4 EPHA7 ATP2B4 PIP5K1B RIMKLA CHST13 RBPMS FAM78A LLPAC-136A2.1 SLC4A3 GCOM1
MACROH2A1 FAM241B ALPK2 RAB6B DNAJC5G TRAV16 COL11A2 MYOZ2 LRFN1 ANKRD1 GJA3 STARD4 RUNX1T1 PNMA8A INPP5J MKRN1 KCNQ1 ANXA3 SV2C GUCY1A2 FPGT-TNNI3K JUP GJD2 VN1R108P CCDC8
